Gene set: respiratory syncytial virus
Species: Homo sapiens
Database: Harmonizome dataset GAD Gene-Disease Associations
Description: disease cluster belonging to disease group infection (Genetic Association Database)
Set type: disease
Association: gene-disease associations curated from genetic association studies
Measurement: genetic association by data aggregation from genome-wide association and other genetic association studies

Genes (12):
- IL6 (interleukin 6)
- SFTPD (surfactant protein D)
- TNF (tumor necrosis factor)
- IL13 (interleukin 13)
- CXCL8 (C-X-C motif chemokine ligand 8)
- IFNG (interferon gamma)
- IL4R (interleukin 4 receptor)
- TGFB1 (transforming growth factor beta 1)
- IL4 (interleukin 4)
- TLR4 (toll like receptor 4)
- IL10 (interleukin 10)
- CD14 (CD14 molecule)
